Organism: Xenopus tropicalis
Source: Gene Ontology annotations
Aspect: biological process
Evidence codes: IBA biological aspect of ancestor

Genes annotated directly: involved in, IBA (5):
- wdr45b (WD repeat domain 45B)
- atg3 (autophagy related 3)
- wipi1 (WD repeat domain, phosphoinositide interacting 1)
- wipi2 (WD repeat domain, phosphoinositide interacting 2)
- wdr45 (WD repeat domain 45)

Further genes annotated to more specific terms (19):
atg12, atg13, atg2a, atg2b, atg4a, atg4b, atg4c, atg4d, atg5, atg7, atg9a, atg9b, rb1cc1, snx30, snx7, stk35, ulk1, ulk2, ulk3

GO term: nucleophagy
A form of autophagy, by which damaged or non-essential parts of the nucleus, or even an entire nucleus is degraded.
Identifier: GO:0044804
Synonyms: autophagy of nucleus
Parent terms: is a macroautophagy
Child terms with annotated genes: piecemeal microautophagy of the nucleus (19)
